RASGRP3 (Homo sapiens): relations recorded in MSigDB transcription factor motif sets

RASGRP3 has its expression controlled by CEBPG; ELF1; ETS2; FOXO4; GATA1; LEF1; MAF; MEF2A; SPI1; TBP.